# T helper 1(Th1) cell, Liver

Organism: Homo sapiens
Source: CellMarker 2.0
Tissue: Liver
Condition: normal

Marker genes (2):
- IFNG (interferon gamma): experiment (PMID 33248023)
- STAT4 (signal transducer and activator of transcription 4): experiment (PMID 33248023)

Cell Ontology: CL:0000545
Papers: Liver Immune Profiling Reveals Pathogenesisand Therapeutics for Biliary Atresia. Cell 2020 (PMID 33248023)
